Organism: Mus musculus
Source: Alliance of Genome Resources disease annotations
Evidence codes: IEA electronic annotation

Associated genes (1):
- Nobox (NOBOX oogenesis homeobox): implicated via orthology, IEA based on NOBOX (Hsa)

Disease: primary ovarian insufficiency 5
A primary ovarian insufficiency that has material basis in heterozygous mutation in the NOBOX gene on chromosome 7q35.
Identifier: DOID:0080862
Synonyms: NOBOX-RELATED CONDITION; POF5; premature ovarian failure 5
Parent terms: is a autosomal dominant disease; is a primary ovarian insufficiency
